Organism: Homo sapiens
Source: miEAA, NPInter mature

microRNAs (19):
hsa-miR-4644, hsa-miR-106a-3p, hsa-miR-378d, hsa-miR-4306, hsa-miR-378i, hsa-miR-378f, hsa-miR-188-3p, hsa-miR-378a-5p, hsa-miR-151a-3p, hsa-miR-299-3p, hsa-miR-425-5p, hsa-miR-129-5p, hsa-miR-485-3p, hsa-miR-185-3p, hsa-miR-6884-5p, hsa-miR-665, hsa-miR-378e, hsa-miR-378c, hsa-miR-28-3p

microRNA set: CTC-524C5.2
